Relations of Homo sapiens OXNAD1 in curated interaction databases, through Pathway Commons

OXNAD1 interacts with CAPNS2 (IntAct/BioGRID) [PMID 32296183]; DENR (IntAct/BioGRID) [PMID 26186194, 28514442]; EFHD1 (BioGRID) [PMID 33961781]; EZH2 (BioGRID) [PMID 36517590]; FEM1A (BioGRID) [PMID 33961781]; FKBP7 (IntAct/BioGRID) [PMID 32296183]; FSD2 (IntAct/BioGRID) [PMID 32296183]; HNF4A (BIND) [PMID 14988562]; HSPD1 (IntAct/BioGRID) [PMID 26186194, 28514442, 33961781]; IFT20 (IntAct/BioGRID) [PMID 32296183]; KIF23 (BioGRID) [PMID 31586073]; LINC01565 (BioGRID) [PMID 33961781]; MMAB (IntAct/BioGRID) [PMID 28514442]; MRPL12 (IntAct/BioGRID) [PMID 28514442]; PLEKHA4 (BioGRID) [PMID 31091453]; PLPBP (IntAct/BioGRID) [PMID 26186194, 28514442]; PRKN (BioGRID) [PMID 35256949]; SRR (IntAct/BioGRID) [PMID 26186194, 28514442]; YBEY (IntAct/BioGRID) [PMID 28514442].